Organism: Gallus gallus
Source: Gene Ontology annotations
Aspect: biological process
Evidence codes: IBA biological aspect of ancestor

Genes annotated directly: involved in, IBA (7):
ENTPD1 ENTPD2 ENTPD2L ENTPD3 ENTPD8 ENTPD8L1 ENTPD8L2

Further genes annotated to more specific terms (31):
PKLR, A0A8V0XQY2, ENO1, ALDOC, ALDOA, ENO2, ALDOB, GAPDH, PFKL, PGK2, BPGM, NUDT5, GPI, ENTPD6, GCK, PFKM, PFKFB2, PGAM1, NT5E, ADPGK, PFKP, HKDC1, ENTPD4, HK3, ENO3,
ENTPD5, ENO4, TPI1, HK2, HK1, ENTPD7

GO term: nucleoside diphosphate catabolic process
The chemical reactions and pathways resulting in the breakdown of a nucleoside diphosphate, a compound consisting of a nucleobase linked to a deoxyribose or ribose sugar esterified with diphosphate on the sugar.
Identifier: GO:0009134
Synonyms: nucleoside diphosphate breakdown; nucleoside diphosphate catabolism; nucleoside diphosphate degradation
Parent terms: is a nucleoside diphosphate metabolic process; is a nucleoside phosphate catabolic process
Child terms with annotated genes: purine nucleoside diphosphate catabolic process (26); pyrimidine nucleoside diphosphate catabolic process (5); ribonucleoside diphosphate catabolic process (33)
